Compound: verlukast
Species: Homo sapiens
Database: Probes & Drugs

Targets (4):
- CYSLTR1 (cysteinyl leukotriene receptor 1): biochemical pActivity 7.98
- CYSLTR2 (cysteinyl leukotriene receptor 2): biochemical pActivity 6.0
- SLCO1B3 (solute carrier organic anion transporter family member 1B3): biochemical pActivity 6.22
- ABCC2 (ATP binding cassette subfamily C member 2): biochemical pActivity 5.07
